Organism: Homo sapiens
Source: miEAA, GO Annotations indirect mature

microRNAs (175):
hsa-miR-1294, hsa-miR-4496, hsa-miR-410-3p, hsa-miR-4780, hsa-miR-548aq-5p, hsa-miR-216b-3p, hsa-miR-26a-5p, hsa-miR-24-3p, hsa-miR-4284, hsa-miR-16-5p, hsa-miR-5089-5p, hsa-miR-548as-5p, hsa-miR-1910-3p, hsa-miR-4485-5p, hsa-miR-548ab, hsa-miR-154-3p, hsa-miR-222-3p, hsa-miR-6727-3p, hsa-miR-3689b-5p, hsa-miR-320a-3p, hsa-miR-548au-5p, hsa-miR-6780b-3p, hsa-miR-92b-3p, hsa-miR-6866-3p, hsa-miR-8062,
hsa-miR-6764-5p, hsa-miR-4279, hsa-miR-636, hsa-miR-15b-3p, hsa-miR-1827, hsa-miR-342-3p, hsa-miR-4537, hsa-miR-548am-5p, hsa-miR-6511a-5p, hsa-miR-940, hsa-miR-665, hsa-miR-3941, hsa-miR-545-5p, hsa-miR-4316, hsa-miR-3934-5p, hsa-miR-548av-5p, hsa-miR-548ae-5p, hsa-miR-4724-3p, hsa-miR-329-3p, hsa-miR-4722-3p, hsa-miR-6818-5p, hsa-miR-7703, hsa-miR-19b-3p, hsa-miR-8485, hsa-miR-548ak,
hsa-miR-508-5p, hsa-miR-4793-3p, hsa-miR-3689a-5p, hsa-miR-4649-3p, hsa-miR-17-5p, hsa-miR-603, hsa-miR-548b-5p, hsa-let-7a-5p, hsa-miR-548w, hsa-miR-4722-5p, hsa-miR-548d-5p, hsa-miR-4257, hsa-miR-1976, hsa-miR-10a-5p, hsa-miR-548k, hsa-miR-1-3p, hsa-miR-6089, hsa-miR-377-5p, hsa-miR-5011-5p, hsa-miR-7160-5p, hsa-miR-3156-3p, hsa-miR-6821-5p, hsa-miR-511-3p, hsa-miR-192-5p, hsa-miR-619-5p,
hsa-miR-3689e, hsa-miR-1304-5p, hsa-miR-34b-3p, hsa-miR-548h-5p, hsa-miR-6888-3p, hsa-miR-3915, hsa-miR-548ay-5p, hsa-miR-548ap-5p, hsa-miR-4755-3p, hsa-miR-4768-3p, hsa-miR-188-3p, hsa-miR-4282, hsa-miR-933, hsa-miR-548i, hsa-miR-5687, hsa-miR-6778-3p, hsa-miR-7151-3p, hsa-miR-650, hsa-miR-188-5p, hsa-miR-107, hsa-miR-197-3p, hsa-miR-7977, hsa-miR-4465, hsa-miR-548ar-5p, hsa-miR-485-5p,
hsa-miR-888-5p, hsa-miR-6840-3p, hsa-miR-5008-5p, hsa-miR-559, hsa-miR-29a-5p, hsa-miR-466, hsa-miR-6504-3p, hsa-miR-2467-3p, hsa-miR-6765-5p, hsa-miR-548bb-5p, hsa-miR-106b-5p, hsa-miR-548y, hsa-miR-1224-3p, hsa-miR-548o-5p, hsa-miR-6867-5p, hsa-miR-6499-3p, hsa-miR-4789-3p, hsa-miR-562, hsa-miR-6747-3p, hsa-miR-3689f, hsa-miR-4289, hsa-miR-3612, hsa-miR-3120-5p, hsa-miR-5590-3p, hsa-miR-183-5p,
hsa-miR-623, hsa-miR-552-3p, hsa-miR-5697, hsa-miR-382-5p, hsa-miR-150-5p, hsa-miR-1260a, hsa-miR-19a-3p, hsa-miR-548l, hsa-miR-4672, hsa-miR-6506-5p, hsa-miR-8054, hsa-miR-1297, hsa-miR-877-5p, hsa-miR-215-5p, hsa-miR-4726-3p, hsa-miR-6884-5p, hsa-miR-455-3p, hsa-miR-6086, hsa-miR-548a-5p, hsa-miR-155-5p, hsa-miR-548c-5p, hsa-miR-26b-5p, hsa-miR-1292-3p, hsa-miR-1281, hsa-miR-6513-3p,
hsa-miR-1228-3p, hsa-miR-610, hsa-miR-8066, hsa-miR-6808-5p, hsa-miR-6516-5p, hsa-miR-362-3p, hsa-miR-548j-5p, hsa-miR-376a-3p, hsa-miR-32-3p, hsa-miR-4478, hsa-miR-574-5p, hsa-miR-142-5p, hsa-miR-1915-3p, hsa-miR-487a-3p, hsa-miR-1260b, hsa-miR-548ad-5p, hsa-let-7c-5p, hsa-miR-34a-5p, hsa-miR-4695-5p, hsa-miR-3928-3p, hsa-miR-7-5p, hsa-miR-4252, hsa-miR-6893-5p, hsa-miR-6814-5p, hsa-miR-3929

microRNA set: organelle organization (GO:0006996)
